# ccm3

Organism: Homo sapiens
Source: Harmonizome dataset GeneRIF Biological Term Annotations
Set type: biological term
Association: gene-biological term associations from literature-supported statements describing functions of genes
Measurement: association by literature curation

Genes (10):
- EZR (ezrin)
- STK25 (serine/threonine kinase 25)
- MSN (moesin)
- PXN (paxillin)
- CCM2 (CCM2 scaffold protein)
- PDCD10 (programmed cell death 10)
- MAP4K2 (mitogen-activated protein kinase kinase kinase kinase 2)
- STK26 (serine/threonine kinase 26)
- RDX (radixin)
- KRIT1 (KRIT1 ankyrin repeat containing)
